Host-mediated Perturbation of Viral Process (GO:0044788)
Homo sapiens, Enrichr library GO Biological Process 2026

Set type: genes annotated to a Gene Ontology biological process
Resource: http://www.geneontology.org/

Genes (40):
PIK3C2G ZNF502 ROCK2 CAV2 LTF RAB29 APOBEC3H PHB1 SMC6 FMR1 CDC42 CCNK PC FASN NUCKS1 FBXL2 CCL8 EEA1 IFI27 ZDHHC20 EIF2AK4 ZDHHC8 TMEM41B APOE ZDHHC9
VAPA PTX3 PSMC3 VAPB DDX56 IGF2R ZBED1 PAIP1 ZC3H12A RAB5A PPIB PRKN CFL1 PI4KA SMC5
